# clustering of voltage-gated calcium channels

Organism: Mus musculus
Source: Gene Ontology annotations
Aspect: biological process
Evidence codes: IDA direct assay; IMP mutant phenotype

The process in which voltage-gated calcium channels become localized together in high densities.

Genes annotated directly (2):
- Lrrc7 (leucine rich repeat containing 7): involved in, IDA (occurs in dendrite) PMID:28363979
- Akap5 (A kinase anchor protein 5): involved in, IMP PMID:27693258

Identifier: GO:0070073
Synonyms: clustering of voltage gated calcium channels; clustering of voltage-dependent calcium channels; voltage-gated calcium channel clustering
Parent terms: is a neuronal ion channel clustering
